fastk
Homo sapiens, Harmonizome dataset GeneRIF Biological Term Annotations

Fas-activated serine/threonine kinase. The protein encoded by this gene is a member of the serine/threonine protein kinase family. This kinase was shown to be activated rapidly during Fas-mediated apoptosis in Jurkat cells. In response to Fas receptor ligation, it phosphorylates TIA1, an apoptosis-promoting nuclear RNA-binding protein. The encoded protein is a strong inducer of lymphocyte apoptosis. Two transcript variants encoding different isoforms have been found for this gene. Other variants exist, but their full-length natures have not yet been determined. [provided by RefSeq, Jul 2008] (NCBI Entrez Gene Database, 10922)

Set type: biological term
Association: gene-biological term associations from literature-supported statements describing functions of genes
Measurement: association by literature curation

Genes (2):
- FASTK (Fas activated serine/threonine kinase)
- MIR106A (microRNA 106a)
